# CSNK1G2 (casein kinase 1 gamma 2)

Organism: Homo sapiens
Source: KEA3, PhosphoNetworks.rawKSI library
Content: substrates found on protein microarrays (PhosphoNetworks)

Substrates (131):
- ABI2 (abl interactor 2)
- ACAP2 (ArfGAP with coiled-coil, ankyrin repeat and PH domains 2)
- AGGF1 (angiogenic factor with G-patch and FHA domains 1)
- ANKRD1 (ankyrin repeat domain 1)
- ANKS1A (ankyrin repeat and sterile alpha motif domain containing 1A)
- ASAP2 (ArfGAP with SH3 domain, ankyrin repeat and PH domain 2)
- ASAP3 (ArfGAP with SH3 domain, ankyrin repeat and PH domain 3)
- ASPSCR1 (ASPSCR1 tether for SLC2A4, UBX domain containing)
- ATF6 (activating transcription factor 6)
- BCL3 (BCL3 transcription coactivator)
- BFAR (bifunctional apoptosis regulator)
- CBL (Cbl proto-oncogene)
- CC2D1A (coiled-coil and C2 domain containing 1A)
- CCDC25 (coiled-coil domain containing 25)
- CCM2 (CCM2 scaffold protein)
- CEP43 (centrosomal protein 43)
- CHGB (chromogranin B)
- CKM (creatine kinase, M-type)
- CRY1 (cryptochrome circadian regulator 1)
- CSDE1 (cold shock domain containing E1)
- CSRP1 (cysteine and glycine rich protein 1)
- CSRP2 (cysteine and glycine rich protein 2)
- CSRP3 (cysteine and glycine rich protein 3)
- CTTN (cortactin)
- DDX4 (DEAD-box helicase 4)
- DUT (deoxyuridine triphosphatase)
- ECHS1 (enoyl-CoA hydratase, short chain 1)
- EIF4A2 (eukaryotic translation initiation factor 4A2)
- EIF4B (eukaryotic translation initiation factor 4B)
- EIF4H (eukaryotic translation initiation factor 4H)
- ERCC6L (ERCC excision repair 6 like DNA helicase)
- ETS1 (ETS proto-oncogene 1, transcription factor)
- EXOSC1 (exosome component 1)
- EXOSC3 (exosome component 3)
- EXOSC7 (exosome component 7)
- EZH1 (enhancer of zeste 1 polycomb repressive complex 2 subunit)
- FAM110D (family with sequence similarity 110 member D)
- FIP1L1 (factor interacting with PAPOLA and CPSF1)
- FOXN3 (forkhead box N3)
- GATA3 (GATA binding protein 3)
- GPBP1L1 (GC-rich promoter binding protein 1 like 1)
- HCLS1 (hematopoietic cell-specific Lyn substrate 1)
- HHAT (hedgehog acyltransferase)
- HLCS (holocarboxylase synthetase)
- HNRNPK (heterogeneous nuclear ribonucleoprotein K)
- HSPA2 (heat shock protein family A (Hsp70) member 2)
- IL17B (interleukin 17B)
- KHDC4 (KH domain containing 4, pre-mRNA splicing factor)
- KHDRBS2 (KH RNA binding domain containing, signal transduction associated 2)
- LAS1L (LAS1 like ribosome biogenesis factor)
- LIG1 (DNA ligase 1)
- LZTFL1 (leucine zipper transcription factor like 1)
- MAGEB6 (MAGE family member B6)
- MDM2 (MDM2 proto-oncogene)
- MDM4 (MDM4 regulator of p53)
- MED28 (mediator complex subunit 28)
- MEIS2 (Meis homeobox 2)
- MEOX1 (mesenchyme homeobox 1)
- MLX (MAX dimerization protein MLX)
- MPP1 (MAGUK p55 scaffold protein 1)
- MRE11 (MRE11 double strand break repair nuclease)
- MRPL10 (mitochondrial ribosomal protein L10)
- MRPL55 (mitochondrial ribosomal protein L55)
- MYRF (myelin regulatory factor)
- NACC2 (NACC family member 2)
- NAP1L1 (nucleosome assembly protein 1 like 1)
- NDUFB4 (NADH:ubiquinone oxidoreductase subunit B4)
- NEUROD1 (neuronal differentiation 1)
- NFATC4 (nuclear factor of activated T cells 4)
- NOC2L (NOC2 like nucleolar associated transcriptional repressor)
- NOL7 (nucleolar protein 7)
- NR5A1 (nuclear receptor subfamily 5 group A member 1)
- NUDT3 (nudix hydrolase 3)
- NUP35 (nucleoporin 35)
- PAGE4 (PAGE family member 4)
- PGM1 (phosphoglucomutase 1)
- PHAX (phosphorylated adaptor for RNA export)
- PIR (pirin)
- PITX1 (paired like homeodomain 1)
- PLEKHA4 (pleckstrin homology domain containing A4)
- PLK1 (polo like kinase 1)
- POLD4 (DNA polymerase delta 4, accessory subunit)
- POP7 (POP7 ribonuclease P/MRP subunit)
- PPIE (peptidylprolyl isomerase E)
- PPP1R13L (protein phosphatase 1 regulatory subunit 13 like)
- PPP1R8 (protein phosphatase 1 regulatory subunit 8)
- PPP2R5D (protein phosphatase 2 regulatory subunit B'delta)
- PRDX1 (peroxiredoxin 1)
- PRKAR1A (protein kinase cAMP-dependent type I regulatory subunit alpha)
- PSMA6 (proteasome 20S subunit alpha 6)
- PSPC1 (paraspeckle component 1)
- R3HDM2 (R3H domain containing 2)
- RAD23B (RAD23 nucleotide excision repair protein B)
- RBM17 (RNA binding motif protein 17)
- RBM38 (RNA binding motif protein 38)
- RBM46 (RNA binding motif protein 46)
- RPA2 (replication protein A2)
- RSBN1 (round spermatid basic protein 1)
- RUVBL2 (RuvB like AAA ATPase 2)
- RXRG (retinoid X receptor gamma)
- SERBP1 (SERPINE1 mRNA binding protein 1)
- SF3B1 (splicing factor 3b subunit 1)
- SLC4A1AP (solute carrier family 4 member 1 adaptor protein)
- SNRNP70 (small nuclear ribonucleoprotein U1 subunit 70)
- SNUPN (snurportin 1)
- SPAG7 (sperm associated antigen 7)
- SSBP3 (single stranded DNA binding protein 3)
- SSBP4 (single stranded DNA binding protein 4)
- SSX2 (SSX family member 2)
- TBX20 (T-box transcription factor 20)
- TCEAL6 (transcription elongation factor A like 6)
- TERF2IP (TERF2 interacting protein)
- TRIM26 (tripartite motif containing 26)
- TRIM28 (tripartite motif containing 28)
- TRIP10 (thyroid hormone receptor interactor 10)
- TSC22D4 (TSC22 domain family member 4)
- UBE2A (ubiquitin conjugating enzyme E2 A)
- UBE2V2 (ubiquitin conjugating enzyme E2 V2)
- UBXN1 (UBX domain protein 1)
- UTP18 (UTP18 small subunit processome component)
- VHL (von Hippel-Lindau tumor suppressor)
- WDR45B (WD repeat domain 45B)
- XRCC1 (X-ray repair cross complementing 1)
- XRCC4 (X-ray repair cross complementing 4)
- YWHAH (tyrosine 3-monooxygenase/tryptophan 5-monooxygenase activation protein eta)
- ZBTB18 (zinc finger and BTB domain containing 18)
- ZDHHC5 (zDHHC palmitoyltransferase 5)
- ZHX1 (zinc fingers and homeoboxes 1)
- ZNF765 (zinc finger protein 765)
- ZNF784 (zinc finger protein 784)
- ZYX (zyxin)
